Organism: Homo sapiens
Source: Enrichr library Virus-Host PPI P-HIPSTer 2020
Set type: human proteins that interact, or are predicted to interact, with a virus or viral protein
Resource: http://phipster.org/

Genes (18):
EP300 YWHAG ATM BAG3 YWHAZ APP YWHAQ YWHAB YWHAE TRIM28 SRC BRCA1 SFN HSPA5 YWHAH STAT3 GRB2 STAT1

Gene list: Monkeypox virus Toll/IL1-receptor [TIR]-like protein
